Organism: Mus musculus
Source: miEAA, miRTarBase mature

microRNAs (1):
mmu-miR-30e-5p

microRNA set: Zkscan3
